MAP3K13 (Homo sapiens): relations recorded in MSigDB transcription factor motif sets

MAP3K13 has its expression controlled by ATF2; ATF3; ATF4; CREB1; E2F1; E4F1; FOXA1; FOXF2; FOXO4; IL10; JUN; LEF1; MAZ; MEIS1; MYOD1; PCBP1; POU1F1; REPIN1; RUNX2; TFAP4; TFDP1; TGIF1; TP53; XBP1.